Organism: Homo sapiens
Source: Human Protein Atlas

Genes (584):
- ABCA9: (potential, p 5.67e-4)
- ABHD15: (potential, p 4.91e-4)
- ABHD8: (potential, p 3.54e-5)
- ACACB: (potential, p 1.16e-4)
- ACIN1: (potential, p 9.76e-4)
- ACTR10 (actin related protein 10): (potential, p 1.87e-4)
- ADAMTS13: (potential, p 2.39e-4)
- ADGRL1: (potential, p 4.58e-4)
- ADORA2A: (potential, p 2.01e-4)
- AGBL3: (potential, p 1.71e-4)
- AK9: (potential, p 4.39e-4)
- AKAP17A (A-kinase anchoring protein 17A): (potential, p 3.98e-4)
- ALDH9A1: (validated, p 8.54e-4)
- ALKBH4: (potential, p 7.97e-4)
- ALX3: (potential, p 1.42e-4)
- AMACR: (potential, p 1.56e-4)
- AMDHD1: (potential, p 8.03e-4)
- AMZ2: (potential, p 9.90e-4)
- ANAPC2: (potential, p 1.23e-4)
- ANO5: (potential, p 3.85e-4)
- ANXA6: (potential, p 8.80e-4)
- AP5Z1: (potential, p 3.19e-4)
- APBA3: (potential, p 2.70e-4)
- APBB1: (potential, p 5.98e-5)
- APBB3: (potential, p 5.10e-4)
- APOA1: (potential, p 4.92e-4)
- AQP7: (potential, p 5.57e-6)
- ARAP1: (potential, p 1.06e-4)
- ARFGAP1: (potential, p 6.99e-4)
- ARGLU1: (potential, p 6.88e-4)
- ARID3A: (potential, p 3.79e-4)
- ARMC5: (potential, p 5.63e-5)
- ARMCX1: (potential, p 9.62e-4)
- ARMCX2: (potential, p 5.97e-5)
- ARMCX4: (potential, p 7.89e-4)
- ARNT2: (potential, p 2.75e-6)
- ARSG: (potential, p 8.75e-7)
- ASCL2: (potential, p 5.00e-4)
- ASPSCR1 (ASPSCR1 tether for SLC2A4, UBX domain containing): (potential, p 5.97e-4)
- ATCAY: (potential, p 5.02e-4)
- ATP1B2: (potential, p 3.30e-5)
- AURKC: (potential, p 5.37e-4)
- B3GALT2: (potential, p 1.27e-4)
- B3GAT1 (beta-1,3-glucuronyltransferase 1): (potential, p 4.17e-4)
- B3GNT8: (potential, p 5.37e-6)
- B4GAT1: (potential, p 4.35e-4)
- BAHCC1: (potential, p 1.55e-4)
- BCAM: (potential, p 9.20e-4)
- BCDIN3D: (potential, p 9.72e-4)
- BEX1: (potential, p 7.06e-4)
- BORCS6: (potential, p 7.54e-4)
- BORCS8: (potential, p 8.65e-5)
- BRF1: (potential, p 1.98e-5)
- BTBD6: (potential, p 5.06e-4)
- C19orf18: (potential, p 6.98e-5)
- C19orf73: (potential, p 9.88e-4)
- C20orf96: (potential, p 1.54e-4)
- C2orf42: (potential, p 3.31e-4)
- C3orf62: (potential, p 7.27e-5)
- CA11: (potential, p 1.14e-4)
- CA8: (potential, p 2.98e-5)
- CABIN1: (potential, p 8.64e-4)
- CACNA1A: (potential, p 8.21e-6)
- CACNA1H: (potential, p 2.72e-5)
- CACNA2D2: (potential, p 2.42e-4)
- CALY: (potential, p 2.31e-4)
- CAMKK1: (potential, p 2.26e-4)
- CAMTA2: (potential, p 3.11e-4)
- CAPN3: (potential, p 1.93e-4)
- CARMIL2: (potential, p 1.60e-4)
- CASKIN2: (potential, p 6.55e-5)
- CASTOR2: (potential, p 8.27e-5)
- CBX6 (chromobox 6): (potential, p 1.26e-5)
- CBX7: (potential, p 5.23e-4)
- CCDC106: (potential, p 1.08e-4)
- CCDC152: (potential, p 7.11e-4)
- CCDC159: (potential, p 1.78e-4)
- CCDC28A: (potential, p 6.81e-4)
- CCDC28B: (potential, p 2.32e-4)
- CCDC40: (potential, p 9.62e-4)
- CCDC57: (potential, p 3.80e-4)
- CCM2L (CCM2 like scaffold protein): (potential, p 5.63e-4)
- CCND2 (cyclin D2): (potential, p 9.80e-4)
- CD36: (potential, p 6.58e-4)
- CD99L2: (potential, p 6.65e-5)
- CDIP1: (potential, p 5.40e-5)
- CDK3: (potential, p 5.20e-5)
- CDRT4: (potential, p 1.63e-4)
- CELF6: (potential, p 4.57e-4)
- CEND1: (potential, p 3.27e-4)
- CEP250: (potential, p 8.74e-5)
- CERK: (potential, p 1.82e-4)
- CERS4: (potential, p 1.30e-4)
- CFAP184: (potential, p 5.80e-4)
- CFAP410: (potential, p 2.74e-5)
- CFAP90 (cilia and flagella associated protein 90): (potential, p 4.50e-4)
- CHGA: (potential, p 4.35e-4)
- CHGB: (potential, p 3.94e-4)
- CHID1: (potential, p 6.71e-4)
- CHLSN (cholesin): (potential, p 4.96e-4)
- CHPF2: (potential, p 7.67e-4)
- CHST10: (potential, p 2.23e-4)
- CIMAP3: (potential, p 4.27e-4)
- CITED1: (potential, p 7.45e-4)
- CLDN15: (potential, p 1.26e-4)
- CLEC3B: (potential, p 3.31e-4)
- CLPTM1: (potential, p 7.95e-4)
- CLSTN3: (potential, p 2.56e-5)
- CNBD2: (potential, p 7.53e-4)
- CNIH2 (cornichon family AMPA receptor auxiliary protein 2): (potential, p 5.26e-4)
- COG8: (potential, p 8.52e-4)
- COQ10A: (potential, p 2.95e-4)
- CPT1C: (potential, p 4.89e-4)
- CRAT: (potential, p 3.62e-4)
- CRYBA2: (potential, p 7.30e-4)
- CRYGS: (potential, p 3.23e-4)
- CSAD: (potential, p 2.46e-4)
- CTC1: (potential, p 1.68e-5)
- CXXC4 (CXXC finger protein 4): (potential, p 2.09e-4)
- CYB561D1: (potential, p 2.85e-5)
- CYB561D2: (potential, p 9.06e-4)
- CYB5D2: (potential, p 1.34e-4)
- CYFIP2: (potential, p 3.02e-4)
- DACH1: (potential, p 4.13e-4)
- DCLK2: (potential, p 7.10e-5)
- DIPK1B: (potential, p 5.13e-5)
- DIRAS1: (potential, p 5.31e-4)
- DLG4: (potential, p 3.85e-4)
- DLL1: (potential, p 5.99e-4)
- DMAC1: (potential, p 7.30e-4)
- DNAI7: (potential, p 1.76e-4)
- DNAJC30 (DnaJ heat shock protein family (Hsp40) member C30): (potential, p 5.56e-4)
- DPH1: (potential, p 5.59e-4)
- DPP7: (potential, p 7.78e-4)
- DPY19L2 (dpy-19 like 2): (potential, p 7.31e-4)
- DRC10: (potential, p 6.95e-4)
- DTNA (dystrobrevin alpha): (potential, p 2.17e-4)
- DTX3: (potential, p 6.15e-4)
- DUSP15: (potential, p 2.35e-5)
- DUSP28: (potential, p 1.40e-4)
- DYNLL2: (potential, p 9.53e-4)
- DZANK1: (potential, p 1.17e-4)
- E2F6: (potential, p 1.47e-4)
- EBF4: (potential, p 3.82e-4)
- ECRG4: (potential, p 8.65e-4)
- EDC4: (potential, p 4.74e-5)
- EFR3B: (potential, p 1.07e-5)
- EGFL7: (potential, p 4.70e-4)
- EID2B: (potential, p 4.49e-4)
- EIF1: (potential, p 2.99e-4)
- ELAC1 (elaC ribonuclease Z 1): (potential, p 3.59e-4)
- ELMO1: (potential, p 6.60e-4)
- ELMO2: (potential, p 6.67e-4)
- ELOVL2: (potential, p 9.85e-4)
- EMC10: (potential, p 3.52e-5)
- ENGASE: (potential, p 2.94e-5)
- ENHO: (potential, p 4.59e-4)
- ENOSF1: (potential, p 9.81e-4)
- ENPP2: (potential, p 7.61e-5)
- ENSG00000258674: (potential, p 3.41e-5)
- ENSG00000263620: (potential, p 1.90e-5)
- ENSG00000281039: (potential, p 6.59e-5)
- EPM2A: (potential, p 2.46e-4)
- ERMARD: (potential, p 1.79e-4)
- ETV2: (potential, p 8.09e-4)
- EVL: (potential, p 7.55e-5)
- EXOC3L2: (potential, p 3.64e-4)
- EXOG: (potential, p 1.70e-5)
- F10 (coagulation factor X): (potential, p 4.34e-5)
- FAM110B: (potential, p 4.00e-4)
- FAM117A: (potential, p 2.59e-4)
- FAM184A: (potential, p 4.20e-4)
- FAM222A: (potential, p 1.06e-4)
- FAM229B: (potential, p 2.61e-4)
- FAM53B (family with sequence similarity 53 member B): (validated, p 2.13e-4)
- FAXC: (potential, p 8.71e-4)
- FBF1: (potential, p 1.56e-4)
- FBRSL1: (potential, p 4.15e-4)
- FBXL15: (potential, p 5.94e-4)
- FBXO44: (potential, p 4.94e-4)
- FBXW4: (potential, p 1.24e-4)
- FCMR: (potential, p 8.26e-4)
- FGD1: (potential, p 5.58e-4)
- FIZ1: (potential, p 9.87e-4)
- FKRP: (potential, p 3.21e-4)
- FLVCR1: (potential, p 1.65e-4)
- FLYWCH2: (potential, p 4.51e-6)
- FOXA2: (potential, p 7.22e-4)
- FUNDC2: (potential, p 7.82e-5)
- FXR2: (potential, p 4.70e-4)
- GADD45G: (potential, p 1.60e-4)
- GALNT16: (potential, p 6.08e-5)
- GBA2: (potential, p 5.80e-4)
- GCH1: (potential, p 1.82e-5)
- GCNT4: (potential, p 5.11e-4)
- GDF11 (growth differentiation factor 11): (potential, p 3.31e-4)
- GIGYF1: (potential, p 1.77e-5)
- GKAP1: (potential, p 6.60e-4)
- GLTPD2: (potential, p 1.70e-4)
- GNAO1: (potential, p 8.33e-4)
- GNG2: (potential, p 3.69e-4)
- GNG7: (potential, p 1.20e-4)
- GNMT: (potential, p 7.82e-4)
- GOLGA6L4: (potential, p 5.60e-4)
- GP1BA: (potential, p 5.96e-4)
- GPR162: (potential, p 2.06e-5)
- GPRASP1: (potential, p 3.81e-5)
- GRAP2: (potential, p 8.90e-4)
- GRIK5: (potential, p 4.37e-4)
- GRK4: (potential, p 4.56e-4)
- GSK3A (glycogen synthase kinase 3 alpha): (potential, p 3.95e-4)
- GYG2: (potential, p 6.32e-5)
- H2AC8: (potential, p 5.18e-4)
- HCFC1: (potential, p 2.41e-4)
- HDGFL2: (potential, p 6.01e-5)
- HDGFL3: (potential, p 1.12e-4)
- HOOK2: (potential, p 5.55e-4)
- HSD17B1: (potential, p 3.81e-4)
- HSD17B14: (potential, p 1.60e-4)
- ID4: (potential, p 1.77e-4)
- IFFO1: (potential, p 2.28e-4)
- IGFBP2: (potential, p 4.28e-4)
- IGHV7-81: (potential, p 7.13e-4)
- IL11RA (interleukin 11 receptor subunit alpha): (potential, p 9.36e-4)
- IL17D: (potential, p 2.04e-4)
- IL6R: (potential, p 3.20e-4)
- INCA1: (potential, p 7.60e-4)
- INPP5B: (potential, p 4.53e-4)
- INPP5J: (potential, p 8.84e-4)
- INPP5K: (potential, p 1.12e-5)
- INSYN1: (potential, p 1.47e-4)
- INTS15 (integrator complex subunit 15): (potential, p 1.06e-4)
- IPO13: (potential, p 1.61e-4)
- IQCN: (potential, p 5.92e-4)
- IQSEC3: (potential, p 1.00e-3)
- IRF2BP1: (potential, p 2.28e-4)
- IRX2 (iroquois homeobox 2): (potential, p 1.76e-4)
- JAKMIP2: (potential, p 6.67e-4)
- KCND1: (potential, p 3.21e-5)
- KCNH6: (potential, p 4.51e-4)
- KCTD17: (potential, p 1.79e-4)
- KCTD7 (potassium channel tetramerization domain containing 7): (potential, p 3.06e-4)
- KDM8: (potential, p 4.50e-5)
- KIF19: (potential, p 3.58e-4)
- KLHDC1 (kelch domain containing 1): (potential, p 6.32e-4)
- KLHL22: (potential, p 1.58e-4)
- KLHL41: (potential, p 3.34e-4)
- KRABD2: (potential, p 1.72e-4)
- LANCL2: (potential, p 1.12e-4)
- LDB1: (potential, p 5.78e-4)
- LEMD2: (potential, p 2.18e-4)
- LENG8: (potential, p 3.12e-4)
- LIFR (LIF receptor subunit alpha): (potential, p 7.14e-4)
- LIPE: (potential, p 3.79e-4)
- LOC728743: (potential, p 5.15e-5)
- LONRF2 (LON peptidase N-terminal domain and ring finger 2): (potential, p 8.59e-4)
- LRP2BP: (potential, p 6.62e-4)
- LRP3: (potential, p 1.17e-4)
- LRPAP1: (potential, p 2.92e-5)
- LRRC27 (leucine rich repeat containing 27): (potential, p 5.51e-4)
- LRRC37A3: (potential, p 1.94e-4)
- LRRC4: (potential, p 2.62e-4)
- LRRC4B: (potential, p 5.33e-4)
- LRWD1: (potential, p 1.80e-4)
- LTB4R: (potential, p 5.86e-4)
- LTC4S: (validated, p 5.27e-4)
- LUC7L: (potential, p 2.53e-4)
- LY6H: (potential, p 8.02e-4)
- LYL1: (potential, p 3.91e-4)
- LYRM9: (potential, p 4.17e-5)
- MADD: (potential, p 2.76e-5)
- MAGED2: (potential, p 6.13e-4)
- MAGED4B: (potential, p 6.31e-4)
- MAGEE1: (potential, p 1.77e-4)
- MAGEH1: (potential, p 2.12e-4)
- MAMDC4: (potential, p 1.78e-5)
- MAP1LC3A (microtubule associated protein 1 light chain 3 alpha): (potential, p 2.08e-4)
- MAP6: (potential, p 9.33e-4)
- MAP7D2: (potential, p 6.68e-4)
- MARK1: (potential, p 4.02e-4)
- MBD3: (potential, p 3.31e-4)
- MBLAC1: (potential, p 3.73e-4)
- MCF2L: (potential, p 3.56e-4)
- MCOLN1: (potential, p 4.11e-4)
- MCRIP1: (potential, p 7.50e-4)
- MED9: (potential, p 2.14e-5)
- METTL22: (potential, p 7.99e-4)
- METTL2A: (potential, p 6.05e-5)
- MICAL1: (potential, p 3.16e-6)
- MLYCD: (potential, p 5.86e-4)
- MORN4: (potential, p 4.72e-4)
- MPPED2 (metallophosphoesterase domain containing 2): (potential, p 7.19e-4)
- MRPL34: (potential, p 8.13e-4)
- MRPL57: (potential, p 3.03e-4)
- MS4A4E (membrane spanning 4-domains A4E): (potential, p 6.43e-4)
- MSI1: (potential, p 3.20e-4)
- MT-CO2: (potential, p 1.22e-4)
- MT-CO3: (potential, p 3.25e-4)
- MT-CYB: (potential, p 7.74e-4)
- MTA1: (potential, p 7.88e-4)
- MTERF2: (potential, p 1.04e-4)
- MTMR7: (potential, p 2.56e-4)
- MXD4: (potential, p 2.71e-4)
- MYEF2: (potential, p 8.04e-5)
- MYH10: (potential, p 3.40e-4)
- NAA38: (potential, p 7.81e-4)
- NAP1L2: (potential, p 2.99e-4)
- NAP1L5: (potential, p 3.74e-4)
- NARF: (potential, p 1.40e-4)
- NBPF3: (potential, p 3.29e-4)
- NCALD: (potential, p 4.93e-4)
- NCAM1: (potential, p 1.08e-4)
- NCOA5: (potential, p 3.76e-4)
- NDUFAF4: (potential, p 2.68e-4)
- NDUFB2: (potential, p 1.91e-4)
- NEIL1: (potential, p 4.05e-4)
- NELL2: (potential, p 2.96e-4)
- NEURL2: (potential, p 7.05e-4)
- NOVA1: (potential, p 5.77e-4)
- NOXA1: (potential, p 7.91e-4)
- NPDC1: (potential, p 4.89e-4)
- NPR1: (potential, p 8.44e-4)
- NRGN: (potential, p 6.83e-4)
- NRIP2: (potential, p 2.15e-4)
- NRN1L: (potential, p 5.96e-4)
- NRSN2 (neurensin 2): (potential, p 1.08e-4)
- NRXN1: (potential, p 3.42e-4)
- NT5C3B: (potential, p 9.20e-4)
- NUAK2: (potential, p 2.86e-5)
- NUPR2 (nuclear protein 2, transcriptional regulator): (potential, p 6.24e-4)
- NXPH4: (potential, p 9.16e-4)
- NYAP1: (potential, p 8.96e-4)
- OTULINL: (potential, p 5.04e-5)
- OVCA2: (potential, p 5.29e-4)
- OXER1: (potential, p 3.84e-4)
- P2RY11: (potential, p 1.50e-4)
- P3H3: (potential, p 6.32e-5)
- PAH (phenylalanine hydroxylase): (potential, p 6.57e-4)
- PANO1: (potential, p 4.13e-5)
- PARD6A: (potential, p 7.34e-5)
- PCBP3: (potential, p 2.99e-4)
- PCED1A: (potential, p 9.59e-5)
- PCNT: (potential, p 2.46e-4)
- PCYOX1L: (potential, p 9.22e-4)
- PDE1B: (potential, p 6.18e-4)
- PDE3B: (potential, p 3.65e-4)
- PDZD4: (potential, p 1.09e-4)
- PEBP1: (potential, p 8.22e-4)
- PELP1: (potential, p 2.06e-4)
- PEX6: (potential, p 7.58e-4)
- PFAS: (potential, p 8.84e-4)
- PHLDB3: (potential, p 1.60e-4)
- PHYHIPL: (potential, p 1.54e-4)
- PI4KB: (potential, p 1.55e-4)
- PIGT: (potential, p 9.58e-4)
- PIPOX (pipecolic acid and sarcosine oxidase): (potential, p 1.67e-4)
- PISD: (potential, p 1.19e-5)
- PLAAT1 (phospholipase A and acyltransferase 1): (potential, p 4.73e-4)
- PMPCA: (potential, p 5.06e-4)
- PNPLA6: (potential, p 1.52e-4)
- POMT1 (protein O-mannosyltransferase 1): (potential, p 2.15e-4)
- PPAN-P2RY11: (potential, p 2.11e-4)
- PPM1D: (potential, p 4.88e-4)
- PPP1R12C: (potential, p 4.50e-5)
- PPP1R3F: (potential, p 8.89e-4)
- PPP2R2B: (potential, p 7.17e-6)
- PRAF2: (potential, p 3.83e-4)
- PRKACA: (potential, p 9.59e-4)
- PRKAR2B: (potential, p 4.04e-5)
- PRLR: (potential, p 7.01e-4)
- PRPF8: (potential, p 2.34e-5)
- PRRT1B: (potential, p 2.66e-4)
- PSD (pleckstrin and Sec7 domain containing): (potential, p 8.40e-4)
- PSPH (phosphoserine phosphatase): (potential, p 2.39e-5)
- PSPN: (potential, p 4.91e-4)
- PTCH2: (potential, p 3.67e-5)
- PTGES3L (prostaglandin E synthase 3 like): (potential, p 1.69e-4)
- PWWP3A: (potential, p 1.13e-5)
- R3HCC1: (potential, p 8.04e-4)
- RAB17 (RAB17, member RAS oncogene family): (potential, p 3.41e-5)
- RAB39B: (potential, p 3.62e-4)
- RAB3C: (potential, p 6.89e-4)
- RAB4B: (potential, p 4.11e-5)
- RAD51D: (potential, p 8.10e-4)
- RAI2: (potential, p 4.22e-4)
- RANGRF (RAN guanine nucleotide release factor): (potential, p 1.70e-4)
- RAPGEF4: (potential, p 2.53e-4)
- RASA4B: (potential, p 3.09e-4)
- RBM14: (potential, p 6.34e-4)
- RBM5: (potential, p 1.12e-4)
- RBM6: (potential, p 3.84e-4)
- RCAN2: (potential, p 1.05e-4)
- REC8: (potential, p 2.45e-5)
- REM2: (potential, p 6.27e-5)
- RFX1: (potential, p 1.59e-4)
- RFX6: (potential, p 6.00e-5)
- RGL1: (potential, p 9.91e-4)
- RGS7: (potential, p 1.63e-4)
- RGS9: (potential, p 4.13e-4)
- RIC3: (potential, p 4.40e-4)
- RIMBP2 (RIMS binding protein 2): (potential, p 2.75e-4)
- RNASEK: (potential, p 2.86e-5)
- RND2: (potential, p 2.34e-4)
- RNF166: (potential, p 1.72e-4)
- RNF167 (ring finger protein 167): (potential, p 3.05e-6)
- RNF216 (ring finger protein 216): (potential, p 2.58e-5)
- RPGR: (potential, p 1.53e-4)
- RSAD1 (radical S-adenosyl methionine domain containing 1): (potential, p 5.59e-5)
- RTN1: (potential, p 5.51e-4)
- RUNDC3A: (potential, p 5.27e-4)
- RWDD2A: (potential, p 2.27e-5)
- S100A1: (validated, p 3.48e-4)
- SAFB2: (potential, p 1.90e-4)
- SALL2 (spalt like transcription factor 2): (potential, p 7.53e-4)
- SARM1: (potential, p 8.40e-5)
- SCAMP5: (potential, p 2.97e-5)
- SCAND1: (potential, p 9.32e-4)
- SCG2: (potential, p 3.26e-4)
- SCN1B: (potential, p 3.80e-5)
- SCNN1D: (potential, p 5.55e-4)
- SDR39U1: (potential, p 2.97e-4)
- SEC61A2: (potential, p 3.88e-4)
- SEMA3G: (potential, p 5.92e-4)
- SEMA6C: (potential, p 7.46e-5)
- SENP3: (potential, p 5.75e-4)
- SERP2: (potential, p 2.46e-5)
- SERPINA10: (potential, p 8.86e-4)
- SESN1: (potential, p 9.97e-4)
- SEZ6L: (potential, p 8.40e-5)
- SFXN5: (potential, p 8.55e-4)
- SGF29: (potential, p 3.49e-4)
- SGSM2: (potential, p 3.01e-6)
- SHLD3: (potential, p 2.73e-4)
- SLC16A11: (potential, p 5.86e-6)
- SLC22A17: (potential, p 6.86e-4)
- SLC22A5 (solute carrier family 22 member 5): (potential, p 8.16e-4)
- SLC25A11 (solute carrier family 25 member 11): (potential, p 1.44e-4)
- SLC25A29: (potential, p 7.90e-4)
- SLC25A34 (solute carrier family 25 member 34): (potential, p 1.74e-4)
- SLC25A44: (potential, p 1.55e-4)
- SLC25A6: (potential, p 4.12e-4)
- SLC26A1: (potential, p 8.16e-4)
- SLC26A11: (potential, p 7.65e-6)
- SLC2A8 (solute carrier family 2 member 8): (potential, p 4.44e-5)
- SLC38A10 (solute carrier family 38 member 10): (potential, p 1.75e-4)
- SLC38A12: (potential, p 2.80e-4)
- SLC4A8: (potential, p 2.28e-4)
- SLC7A8: (potential, p 7.04e-4)
- SMARCA1: (potential, p 7.41e-4)
- SMARCD3 (SWI/SNF related BAF chromatin remodeling complex subunit D3): (potential, p 8.70e-4)
- SMDT1: (potential, p 6.57e-4)
- SMIM32: (potential, p 3.50e-4)
- SMIM48 (small integral membrane protein 48): (potential, p 3.44e-4)
- SMPD2: (potential, p 1.54e-4)
- SNAP91 (synaptosome associated protein 91): (potential, p 9.66e-4)
- SNCA: (potential, p 5.69e-4)
- SNPH: (potential, p 4.28e-4)
- SOBP: (potential, p 2.48e-5)
- SOCS2: (potential, p 1.72e-5)
- SOWAHA: (potential, p 2.22e-4)
- SPATA7: (potential, p 1.93e-4)
- SPATC1L: (potential, p 1.32e-4)
- SPEF2: (potential, p 1.74e-5)
- SPMIP6: (potential, p 2.50e-4)
- SRPK3: (potential, p 9.60e-4)
- SSBP4: (potential, p 3.04e-5)
- ST18 (ST18 C2H2C-type zinc finger transcription factor): (potential, p 9.71e-4)
- STAT5B: (potential, p 8.97e-4)
- STK40: (potential, p 1.36e-4)
- STMN4: (potential, p 7.19e-4)
- SYNGR1: (potential, p 1.98e-4)
- TAPT1: (potential, p 1.80e-4)
- TBC1D13: (potential, p 8.43e-4)
- TBKBP1: (potential, p 5.52e-4)
- TCAP (titin-cap): (potential, p 1.02e-4)
- TCEAL3: (potential, p 3.03e-4)
- TCEAL5 (transcription elongation factor A like 5): (potential, p 4.38e-4)
- TCEANC: (potential, p 7.76e-4)
- TDRD6: (potential, p 2.05e-6)
- TECPR1: (potential, p 1.97e-4)
- TEKTIP1: (potential, p 6.66e-5)
- TEPSIN: (potential, p 6.56e-4)
- THAP7 (THAP domain containing 7): (potential, p 9.95e-4)
- TLE2: (potential, p 2.21e-6)
- TMEM121: (potential, p 4.34e-4)
- TMEM145: (potential, p 9.40e-5)
- TMEM150C: (potential, p 4.37e-4)
- TMEM170B: (potential, p 3.78e-5)
- TMEM175: (potential, p 3.16e-4)
- TMEM178B: (potential, p 5.58e-4)
- TMEM198: (potential, p 7.93e-4)
- TMEM201: (potential, p 5.41e-4)
- TMEM220: (potential, p 9.10e-4)
- TMEM74B: (potential, p 4.92e-5)
- TMEM80: (potential, p 4.43e-4)
- TMEM86B: (potential, p 2.98e-4)
- TMEM8B: (potential, p 3.37e-4)
- TMOD2: (potential, p 2.69e-4)
- TOM1L2: (potential, p 8.85e-4)
- TP53I13: (potential, p 5.18e-5)
- TRAF1: (potential, p 2.11e-4)
- TRIM27: (potential, p 3.18e-4)
- TRMT10B: (potential, p 9.57e-4)
- TRPV1: (potential, p 8.59e-5)
- TSPAN7: (potential, p 2.70e-4)
- TSPOAP1 (TSPO associated protein 1): (potential, p 1.49e-6)
- TSPYL2: (potential, p 3.56e-8)
- TTC13: (potential, p 3.41e-4)
- TTLL3: (potential, p 6.11e-4)
- TTLL6: (potential, p 4.12e-4)
- TUB: (potential, p 6.13e-4)
- TUBA8: (potential, p 2.12e-4)
- TUBE1: (potential, p 4.26e-5)
- TUBGCP6: (potential, p 2.38e-4)
- TUT4: (potential, p 3.51e-4)
- TYK2: (potential, p 1.74e-4)
- TZMP1: (potential, p 6.02e-4)
- UBB (ubiquitin B): (potential, p 2.94e-4)
- UBOX5 (U-box domain containing 5): (potential, p 5.72e-4)
- UCKL1: (potential, p 6.72e-4)
- ULK2: (potential, p 4.21e-4)
- UQCC5: (potential, p 6.39e-5)
- UVSSA: (potential, p 4.81e-4)
- VAMP2: (potential, p 1.84e-5)
- VASH1: (potential, p 1.32e-5)
- VGF: (potential, p 7.93e-4)
- VPS37D: (potential, p 9.69e-5)
- WDR37: (potential, p 1.59e-4)
- WHRN: (potential, p 2.25e-4)
- WNK4: (potential, p 9.58e-4)
- WNT4: (potential, p 2.39e-4)
- WSCD1: (potential, p 1.75e-4)
- ZBED8: (potential, p 3.71e-4)
- ZBTB46: (potential, p 3.00e-4)
- ZC2HC1C: (potential, p 2.77e-4)
- ZCCHC3: (potential, p 5.70e-4)
- ZCWPW1: (potential, p 7.33e-4)
- ZFAND4: (potential, p 2.02e-5)
- ZFP28: (potential, p 6.93e-5)
- ZFP3 (ZFP3 zinc finger protein): (potential, p 2.16e-4)
- ZGLP1: (potential, p 6.16e-5)
- ZMAT1: (potential, p 1.11e-6)
- ZNF133: (potential, p 8.61e-4)
- ZNF18 (zinc finger protein 18): (potential, p 3.16e-5)
- ZNF19: (potential, p 4.94e-4)
- ZNF211: (potential, p 5.39e-4)
- ZNF222: (potential, p 1.35e-5)
- ZNF232: (potential, p 1.55e-4)
- ZNF266: (potential, p 8.45e-5)
- ZNF296: (potential, p 9.65e-4)
- ZNF32: (potential, p 8.42e-4)
- ZNF324: (potential, p 2.96e-4)
- ZNF346: (potential, p 4.60e-4)
- ZNF404: (potential, p 8.00e-5)
- ZNF419: (potential, p 2.74e-4)
- ZNF428 (zinc finger protein 428): (potential, p 1.16e-4)
- ZNF446 (zinc finger protein 446): (potential, p 2.41e-5)
- ZNF461: (potential, p 8.75e-4)
- ZNF48: (potential, p 5.03e-4)
- ZNF540: (potential, p 1.29e-4)
- ZNF547: (potential, p 2.55e-4)
- ZNF554: (potential, p 2.78e-5)
- ZNF566: (potential, p 2.84e-5)
- ZNF575 (zinc finger protein 575): (potential, p 4.06e-4)
- ZNF580: (potential, p 3.47e-5)
- ZNF582: (potential, p 9.87e-5)
- ZNF589: (potential, p 9.02e-5)
- ZNF594: (potential, p 4.26e-4)
- ZNF607: (potential, p 7.49e-4)
- ZNF658: (potential, p 4.16e-4)
- ZNF671: (potential, p 1.68e-4)
- ZNF672: (potential, p 3.37e-4)
- ZNF684: (potential, p 7.99e-4)
- ZNF747: (potential, p 2.53e-4)
- ZNF76: (potential, p 6.08e-4)
- ZNF771 (zinc finger protein 771): (potential, p 3.28e-4)
- ZNF775: (potential, p 5.49e-6)
- ZNF778: (potential, p 1.81e-4)
- ZNF785: (potential, p 6.96e-4)
- ZNF789: (potential, p 1.95e-4)
- ZNF814: (potential, p 6.50e-4)
- ZNF853: (potential, p 9.45e-4)
- ZSCAN21: (potential, p 5.84e-5)
- ZSWIM7: (potential, p 3.34e-4)

Gene class: Favorable prognostic genes in Pancreatic Adenocarcinoma (TCGA)
